Organism: Danio rerio
Source: FishEnrichr library GO Biological Process GeneRIF
Set type: genes linked to the term through PubMed papers that mention both

Genes (16):
- tbx5a (T-box transcription factor 5a)
- nr2f1a (nuclear receptor subfamily 2, group F, member 1a)
- klf4 (KLF transcription factor 4)
- bmp4 (bone morphogenetic protein 4)
- tmsb4x (thymosin beta 4 X-linked)
- 192346
- fbn3 (fibrillin 3)
- has2 (hyaluronan synthase 2)
- actc2 (actin, alpha, cardiac muscle 2)
- pkd2 (polycystic kidney disease 2)
- klf2a (KLF transcription factor 2a)
- hdac5 (histone deacetylase 5)
- chsy1 (chondroitin sulfate synthase 1)
- crip2 (cysteine rich protein 2)
- npnta (nephronectin a)
- tbx20 (T-box transcription factor 20)

Gene set: endocardial cushion cell development (GO:0061444)
